Organism: Homo sapiens
Source: MSigDB 2026.2.Hs, GO biological process

Members (5):
RGS21, GNAT3, TAS1R3, CALHM1, TAS1R2

Set: GOBP_SENSORY_PERCEPTION_OF_SWEET_TASTE
sensory perception of sweet taste
Exact source: GO:0050916
